# E2F6 (E2F transcription factor 6)

Organism: Homo sapiens
Source: ChEA3 tissue library, ovary
Content: genes co-expressed with the factor in samples of this tissue

Co-expressed genes (300):
DDX1 PPAT PAICS PPP2CA EIF3J UBE2G1 SELENOI KHDRBS1 TBK1 PPP3R1 GLMN PPP1CC DBF4 TTC27 SLC25A3 RDH14 RAB10 MAPRE1 TAF5 EXOSC9 NOL11 METAP2 NAP1L1 CSNK2A1 UTP18
CRY1 NUP54 UTP15 NUFIP1 EXTL2 MKRN2 DDX20 USP10 GRSF1 SRP72 YEATS4 NSF EIF3H NAA50 NANP IMMT EZH2 LRPPRC DUXAP8 CEBPZ SLC71A1 OXSR1 BTF3 SRP68 RSL24D1P6
DPM1 METAP1 UBE2E3 BUB1 PIP5K1A GNPNAT1 MSH2 WDR43 RAN DESI2 RP11-408P14.1 ERCC3 ABCE1 TSACC DEPDC1B RRN3 CDC7 PPP6C CS METTL4 INTS14 SRSF9 DIMT1 MEMO1 PSMD12
NIPA2 CCT4 JPH1 SYNCRIP POGLUT3 YTHDF2 DNAJA2 UBE2J1 RAB14 YWHAQ WDCP HSF2 RFC3 GTPBP4 RNGTT NOC3L DENR EID1 HSPA13 HNRNPF POLR1E RAVER2 WDR75 UBE2K ENOPH1
DPH3 COPS3 MRPL1 MBIP UNG ABCF2 SMIM13 CCT2 EIF2S1 PREP ABHD17B HNRNPDL USP14 ELOCP19 DARS2 PRMT5 HSPA4 CUL1 SLC16A1 HSPD1 POLE2 DHX15 DLAT ARL8B DHX40
RMP64 NIFK FH EEF1A1 PFN4 LGALSL SF3B6 PNO1 KPNA2 AKIRIN1 CCDC43 LTV1 GPHN RAD51AP1 SUPT16H TSR1 ARL2BP FKBP3 RAB3GAP1 ZNF22 INTS12 RPS23 NPM1 OGFOD1 CBX3
FBXO28 ERLIN1 ADPGK MED31 RAB11A ALKBH1 LARP4 RAD21 FANCL BMS1 BTF3L4P2 OBI1 HNRNPA1 NUP205 CTPS1 HNRNPC MED4 NIP7 SMARCD1 UTP4 YWHAZ UBE2Z GPATCH11 AJUBA IPO7
MAPK6 BZW2 AL022067.1 ATAD1 SUMO2 CEP20 MTERF3 H2AZ1 C9orf40 ZW10 SKA2 NT5C3A SLC35G1 SEPTIN10 CPSF3 RHEB NAE1 EIF3E PTGES3 VDAC2 ZSCAN9 MLH1 WDR36 ZC3H7A TMEM70
GRPEL2 UBE2D3 RAB5IF SCYL2 INTS7 NUDT21 SMG8 UBE2E1 RBM18 AAGAB FCF1P2 IST1 ERH LDHB RNF139 CRK TMEM126B FABP5P7 LIN9 TMEM128 XRN2 TDG RMND1 RNF145 STRAP
AP1G1 ACTR2 CNIH1 SPPL3 API5 PPP2R2A AZI2 C4orf46 CCT8 POGLUT1 RBM27 SNX16 LYRM2 TXNDC9 MTPN MACIR SOCS4 DDX21 DPH5 PSME3 SRSF3 PIGW CDK2 MRPL35 OLA1
ELOVL4 ZWILCH WDR89 PAIP2 PCNA BNIP3P11 CFAP20 ASNSD1 FAM241B RPSAP41 DAP3 SNRPB SMIM17 TIMM9 PALS1 ABCB10 ANKRD40 MRFAP1 RPA1 CDK7 FOXN2 RARS1 SPRTN NCBP2 SNRPE
MSL3B GDAP1 NFYB NRDC RSL1D1 RP11-727A23.1 CBFB SHLD3 DNAJC8 RAD17 SNX4 BLM UCHL5 BTBD1 CHUK TM9SF3 STMN1 TOMM20 FASTKD5 UTP20 SASS6 DCUN1D5 PUM2 FUBP3 TMEM263
